TBX1 human tf ARCHS4 coexpression
Homo sapiens, Enrichr library ARCHS4 TFs Coexp

Set type: genes whose expression correlates most with the named gene across public RNA-seq samples
Resource: http://amp.pharm.mssm.edu/archs4

Genes (299):
TMEM191C, RYR1, SPDYE2, CMTM3, TRIM42, SPATA31F2P, HOMER2P1, TMOD4, CST13P, ZBTB47, UCP3, GOLGA6L7, STPG3, CCDC187, SGCA, RP11-266L9.3, LRRC14B, GOLGA8K, DUSP13B, SEPTIN4, DRICH1, EVX2, SEMA6C, CCHCR1, MYBPC2,
SPACA4, C21orf140, LELP1, SRRM5, MYLK2, GOLGA6L3P, MROH5, RP11-163E9.1, RIMBP3, LLNLR-304A6.2, ELOA2, RP11-1379J22.7, RP11-566K19.5, SMCP, ZNF768, SCN4A, SPATA31C2, VN1R32P, CACNG1, FAM187B, CCDC63, AKAP1, MYOZ1, C10orf71, MYOT,
PEBP4, RP11-402G3.5, GARIN4, TSKS, SPATA31D5P, UBQLN3, RNF148, GARIN1B, LRRC20, CCDC188, ASB10, TSSK1B, TRIM54, RP11-798K23.3, VGLL2, GARIN6, MAPK12, CYP11B1, SMTNL2, AC005077.14, PRR22, ADSS1, PRM1, UBE2U, UBL4B,
RP11-104H15.12, GARIN3, AC004987.9, C11orf42, SPATA31D1, GTF2IP12, ACTL7A, DVL1, NPIPB4, GOLGA6L10, SPATA3, SLC6A10P, TSSK6, RP11-91K8.4, LMNTD2, RP13-254B10.1, ZDHHC19, TBC1D28, ACTA1, HLA-F, CCDC185, TBC1D29P, FBP2, KLHL17, SMTNL1,
PRM3, TBC1D26, ACKR5, MLC1, PCSK4, KCNJ12, STAC3, MYH7B, C2orf78, PTP4A3, FAM238B, SLFNL1, NIPSNAP2, MACROD1, RIMBP3B, TMEM191B, TTLL8, SMCO1, RP11-384K6.6, RP11-100G15.12, GIGYF2, CFAP99, PACSIN3, MAPK7, WDR88,
CAPZA3, CIMAP1D, RP11-483E23.2, C10orf62, SPATC1, CACNA1S, BCL11A, TPD52L3, OR2H1, GOLGA6L5P, BPIFA3, ZSWIM9, PLPP7, TNP2, TSSK2, NPIPB6, TCAP, RP11-404K5.2, RP11-250H24.2, RP11-486O13.5, RP11-526D8.7, TMCO5B, CARM1, MB, DNAJB8,
LBX1, SPATA31A1, TMEM191A, TBC1D3G, GOLGA6D, HMX1, RPL3L, TNNI2, RP11-613H2.1, CTD-2008P7.6, AMPD1, CFAP144P1, SYPL2, RP11-632K20.6, RP11-24M17.5, COQ8A, FHL3, DNAJC4, CCDC54, RP11-166B14.1, RITA1, PRR30, GTF2IP20, TRIM17, GOLGA2P6,
JPH2, OSTN, SPATA31E1, TEKT3, TNNC2, NSUN4, HJV, ANKRD23, IQCF4P, RP11-244K5.6, RP11-578F21.4, RNF151, ATP2A1, RP11-98J23.1, RP11-727F15.14, ADAM6, SORBS3, CTB-134H23.2, CAV3, FNDC8, SPPL2C, GTF2IP13, H1-7, PYGM, AL121578.7,
TBATA, C3orf22, SH3BGR, RP4-816N1.8, VOPP1, TMEM38A, GOLGA6B, TEX44, SOX30, PERM1, RP11-823P9.3, KIF2B, HOMER2P2, SMKR1, RP5-860F19.8, SLN, GOLGA6L2, AP2A1, GOLGA8O, TNNT1, DUX4L28, CHCHD10, CORO6, MS4A14, GOLGA6L17P,
SPEM2, FSCB, CAND2, GOLGA6C, DYRK1B, MTMR14, AC130709.1, PPP1R2C, GTSF1L, CASQ1, CTA-246H3.8, C16orf82, TMEM52, CCDC196, GYS1, SPATA31C1, MSTO1, CALR3, RP11-457D20.2, C20orf141, OAF, GARIN2, PRM2, FITM1, SPATA31F1,
SPEM1, MYADML2, PPDPFL, ART1, PPP2R1A, GARIN5B, ZNF628, DUSP29, RP11-1023L17.2, ACTRT2, RP11-527L4.9, TMEM248, TXNDC2, TPPP2, ZNF513, AMH, ODF1, ACTL7B, MRPL37, GOLGA6L6, COX6A2, DNAAF3, SPATA31A3, PGAM2, GOLGA6L22,
H1-9P, PRKAG3, ASB12, CBY2, DUSP21, CCDC116, TNNT3, RP11-291L22.9, CKM, RP11-114H24.2, RP11-403F21.4, SPATA31D4, SF3A2, CAPN15, TNP1, DHRS7C, ACSBG2, RNASEH1P2, HOXC9, KLHL38, U51561.1, ETNK2, NCLN, SLC35G6
